Gene list: mak
Organism: Homo sapiens
Source: Harmonizome dataset GeneRIF Biological Term Annotations
Set type: biological term
Association: gene-biological term associations from literature-supported statements describing functions of genes
Measurement: association by literature curation
male germ cell-associated kinase. The product of this gene is a serine/threonine protein kinase related to kinases involved in cell cycle regulation. It is expressed almost exclusively in the testis, primarily in germ cells. Studies of the mouse and rat homologs have localized the kinase to the chromosomes during meiosis in spermatogenesis, specifically to the synaptonemal complex that exists while homologous chromosomes are paired. There is, however, a study of the mouse homolog that has identified high levels of expression in developing sensory epithelia so its function may be more generalized. Three transcript variants encoding different isoforms have been found for this gene. [provided by RefSeq, Jul 2011] (NCBI Entrez Gene Database, 4117)

Genes (4):
CDK20, CILK1, MLANA, MAK
